microRNA set: Gapvd1
Species: Mus musculus
Database: miEAA, miRTarBase mature

microRNAs (1):
mmu-miR-190a-5p
